Organism: Saccharomyces cerevisiae S288C
Source: Gene Ontology annotations
Aspect: molecular function
Evidence codes: IDA direct assay; IEA electronic annotation; IMP mutant phenotype

Genes annotated directly (8):
- PUF6 (Puf6p): enables, IDA PMID:31323064
- PET54 (Pet54p): enables, IDA PMID:18388132
- PFK2 (6-phosphofructokinase subunit beta): enables, IDA (has input CLN3) PMID:41816908; IEA
- RIM4 (Rim4p): enables, IDA (part of negative regulation of translation; part of cellular response to glucose starvation; has input CLB3) PMID:37921330; IMP (part of negative regulation of translation; part of cellular response to glucose starvation; has input CLB3) PMID:37921330
- SSD1 (mRNA-binding translational repressor SSD1): enables, IDA PMID:20977549
- PFK1 (6-phosphofructokinase subunit alpha): enables, IDA (has input CLN3) PMID:41816908; IEA
- RBS1 (Rbs1p): enables, IDA (has input PCL5) PMID:34688816
- SBP1 (Sbp1p): enables, IDA (part of negative regulation of translational initiation; has input PAB1) PMID:28986506; IDA (part of negative regulation of translational initiation) PMID:39617253

Complexes and other annotated entities (1):
- Eukaryotic translation initiation factor 3 core complex: enables, IDA PMID:39626887

GO term: mRNA 5'-UTR binding
Binding to an mRNA molecule at its 5' untranslated region.
Identifier: GO:0048027
Synonyms: mRNA 5' UTR binding
Parent terms: is a mRNA binding
